Organism: Drosophila melanogaster
Source: Alliance of Genome Resources disease annotations
Evidence codes: IEA electronic annotation

Associated genes (1):
- Daxx (Daxx-like protein): marker via orthology, IEA based on DAXX (Hsa)

Disease: cystadenoma
An adenoma that forms a cyst.
Identifier: DOID:2634
Synonyms: cystadenomas; cystoma
Parent terms: is a adenoma; is a Cystic, Mucinous, and Serous Neoplasms
